Organism: Homo sapiens
Source: Harmonizome dataset DISEASES Text-mining Gene-Disease Association Evidence Scores
Set type: disease
Association: gene-disease associations from automated text-mining of biomedical literature
Measurement: association by text-mining

Genes (45):
- NCSTN (nicastrin)
- TNFRSF1B (TNF receptor superfamily member 1B)
- PSENEN (presenilin enhancer, gamma-secretase subunit)
- IL1RN (interleukin 1 receptor antagonist)
- RNASE7 (ribonuclease A family member 7)
- APH1A (aph-1A gamma-secretase subunit)
- PSEN1 (presenilin 1)
- S100A7 (S100 calcium binding protein A7)
- CLEC2A (C-type lectin domain family 2 member A)
- DSC1 (desmocollin 1)
- ADSL (adenylosuccinate lyase)
- KRT14 (keratin 14)
- CREG1 (cellular repressor of E1A stimulated genes 1)
- PSTPIP1 (proline-serine-threonine phosphatase interacting protein 1)
- DSG2 (desmoglein 2)
- DSC2 (desmocollin 2)
- DCD (dermcidin)
- IL12RB1 (interleukin 12 receptor subunit beta 1)
- DEFB4A (defensin beta 4A)
- GJB2 (gap junction protein beta 2)
- KRT16 (keratin 16)
- APOLD1 (apolipoprotein L domain containing 1)
- SHBG (sex hormone binding globulin)
- PRDX1 (peroxiredoxin 1)
- MRAP (melanocortin 2 receptor accessory protein)
- SPTB (spectrin beta, erythrocytic)
- LYZ (lysozyme)
- CD68 (CD68 molecule)
- DSG3 (desmoglein 3)
- HSD17B1P1 (hydroxysteroid 17-beta dehydrogenase 1 pseudogene 1)
- DSG1 (desmoglein 1)
- CD209 (CD209 molecule)
- PTHLH (parathyroid hormone like hormone)
- PIP (prolactin induced protein)
- IL2RA (interleukin 2 receptor subunit alpha)
- CXCL13 (C-X-C motif chemokine ligand 13)
- HSD3B1 (hydroxy-delta-5-steroid dehydrogenase, 3 beta- and steroid delta-isomerase 1)
- S100A8 (S100 calcium binding protein A8)
- TNF (tumor necrosis factor)
- KRT7 (keratin 7)
- CRP (C-reactive protein)
- PPT1 (palmitoyl-protein thioesterase 1)
- CAMP (cathelicidin antimicrobial peptide)
- CYP2B6 (cytochrome P450 family 2 subfamily B member 6)
- PER2 (period circadian regulator 2)

Gene list: hidradenitis suppurativa
OMIM mapping confirmed by DO. [SN]. (Human Disease Ontology, DOID_2280)
